Cell type: Endothelial cell (Liver), Immune_plus
Species: Homo sapiens
Database: ScType database
Tissue: Immune_plus

Expressed markers (77):
APPBP2 ARGLU1 ATP10D BNIP1 BST2 BTNL9 C11orf96 CCDC85B CCL14 CD34 CD4 CDC73 CDKL1 CHD4 CLEC1B CLEC2B CLEC4G CLEC4M CRBN CRHBP CTSL DCLRE1C DIPK2A DLC1 DLG1
DLK1 DNASE1L3 DOCK1 DUSP5 EFNB2 ENG F8 FCN2 FCN3 FILIP1 FLT1 FOSB FXYD6 GBP4 GGA2 GNG11 HES1 HYI IL1R1 IL33 KDR KIF1B KLHL28 LDB2 MCAM
MCM3AP MEF2C MFN1 MGAT5 MPZL3 MRC1 OIT3 PECAM1 PIK3C2A PPWD1 PTPRC RASGEF1B RASGRP3 RELN RIN2 SECISBP2L STAB1 STAB2 STRN3 TCF12 TEX264 TFRC TRAPPC11 TSPAN7 USP48
VWF ZNF286B
